# mRNA dihydrouridine synthase activity

Organism: Gallus gallus
Source: Gene Ontology annotations
Aspect: molecular function
Evidence codes: IEA electronic annotation

Catalysis of the reaction: mRNA-uracil + NAD(P)+ = mRNA-dihydrouridine + NAD(P)H+ + H+.

Genes annotated directly (1):
- DUS3L (dihydrouridine synthase 3 like): enables, IEA

Identifier: GO:0106414
Parent terms: is a RNA dihydrouridine synthase activity
